Relations of Homo sapiens PAIP2B in curated interaction databases, through Pathway Commons

PAIP2B interacts with ALYREF (BioGRID) [PMID 33961781]; BCLAF1 (BioGRID) [PMID 33961781]; CASC3 (BioGRID) [PMID 33961781]; CELF5 (IntAct/BioGRID) [PMID 28514442, 33961781]; CIRBP (IntAct/BioGRID) [PMID 28514442, 33961781]; CLK2 (BioGRID) [PMID 33961781]; CLK3 (BioGRID) [PMID 33961781]; DKC1 (BioGRID) [PMID 33961781]; DND1 (IntAct/BioGRID) [PMID 26186194, 28514442, 33961781]; ELAVL2 (IntAct/BioGRID) [PMID 28514442, 33961781]; FAM120A (BioGRID) [PMID 33961781]; H2AB2 (BioGRID) [PMID 33961781]; H2AB3 (BioGRID) [PMID 33961781]; H2AX (BioGRID) [PMID 33961781]; HNRNPA1 (IntAct/BioGRID) [PMID 26186194, 28514442, 33961781]; HNRNPCL1 (BioGRID) [PMID 33961781]; LARP1 (BioGRID) [PMID 33961781]; LARP1B (BioGRID) [PMID 33961781]; LARP4B (BioGRID) [PMID 33961781]; LUC7L2 (IntAct/BioGRID) [PMID 26186194, 28514442, 33961781]; MKRN1 (BioGRID) [PMID 33961781]; MKRN2 (BioGRID) [PMID 33961781]; MOV10 (BioGRID) [PMID 33961781]; MRPL11 (BioGRID) [PMID 33961781]; NCBP1 (BioGRID) [PMID 33961781].
PAIP2B interacts with NCBP3 (BioGRID) [PMID 33961781]; PABPC1 (BioGRID/HPRD) [PMID 16804161, 29395067, 33961781]; PABPC1L (BioGRID) [PMID 33961781]; PABPC4 (BioGRID) [PMID 33961781, 35271311]; PABPC4L (BioGRID) [PMID 33961781]; PABPC5 (BioGRID) [PMID 33961781]; PAIP1 (BioGRID) [PMID 33961781]; PAIP2 (BioGRID) [PMID 29395067]; PDCD11 (BioGRID) [PMID 33961781]; PRR3 (BioGRID) [PMID 33961781]; PUM2 (BioGRID) [PMID 33961781]; PURG (BioGRID) [PMID 33961781]; RBM3 (IntAct/BioGRID) [PMID 28514442, 33961781]; RBMS2 (BioGRID) [PMID 33961781]; RBMXL1 (BioGRID) [PMID 33961781]; SCAF1 (BioGRID) [PMID 33961781]; SNIP1 (IntAct/BioGRID) [PMID 28514442, 33961781]; SREK1 (BioGRID) [PMID 33961781]; SRSF1 (BioGRID) [PMID 33961781]; UPF1 (BioGRID) [PMID 33961781]; YBX1 (BioGRID) [PMID 33961781]; YTHDC1 (BioGRID) [PMID 33961781]; ZC3H11A (BioGRID) [PMID 33961781]; ZCCHC3 (BioGRID) [PMID 33961781]; ZFR (BioGRID) [PMID 33961781].
PAIP2B interacts with ZNF326 (BioGRID) [PMID 33961781].